Organism: Homo sapiens
Source: ChEA3 tissue library, innate immunity
Content: genes co-expressed with the factor in samples of this tissue

Co-expressed genes (300):
DPT, CCKAR, HSPB6, LHX8, TWIST2, PCSK9, ISLR, ASPN, PSG1, CYP39A1, PAX9, CPXM2, PCOLCE, PAMR1, FBN2, SVEP1, LCE2A, XG, PRRX1, CCL11, FMOD, F10, DCN, PDGFRA, PODN,
ABI3BP, COL6A6, HSPB2, FGF5, PSG9, FST, PTGFR, HAND2, OMD, MFAP4, PDGFRB, NLRP10, FBLN1, COL16A1, OR10A6, CD248, PSG10P, DDR2, LURAP1L, MXRA8, CYS1, PSG5, PCDHGA12, THY1, ADAM33,
SOD3, ITGA8, GALNT5, IL13RA2, CAVIN1, PERP, SH2D5, LRRN4CL, EHD2, ANGPTL2, C1R, FAP, SSTR1, PRELP, GAS1, TGFBR3, GPC3, SGCD, HSPB2-C11orf52, COL15A1, F2R, SLIT3, SERPINE2, RECK, NTN4,
EFEMP2, JCAD, SUGCT, SH3D19, GLT8D2, VASN, KDELR3, GREM1, THSD4, CLMP, MMP2, ITGBL1, BGN, HSPG2, PCDHGA4, PRRX2, PSG8, FBN1, GSTM5, GLIS1, PAGE5, MME, CREB3L1, SLC1A1, PARVA,
LOXL1, LAYN, HRCT1, PSG7, GALNT16, CST1, CLGN, MEOX2, SRPX, CXCL12, PRKG1, RAB3B, RP11-114M1.3, BMPER, CAV1, AOX1, KRTAP1-5, COL10A1, FAM114A1, LAMA4, COL6A1, CMKLR2, CAMK2N1, RASGRF2, OR7E12P,
SLC66A1LP, ACKR4, GNG11, SH2D4A, SCARA3, F2RL2, TBX2, CCDC80, PCDHGA2, CPZ, PLA2G3, MXRA5, FGF7, SCARF2, FAM162B, MKX, INSRR, OLFML2A, EVA1A, DLC1, GPX8, BARX1, COL6A3, FAM86GP, ADAMTS5,
BX842568.1, TRAM2, MGARP, DSEL, GPR176, CTHRC1, LAMB1, MYLK, FNDC1, C1QTNF5, KANK2, HOXA2, COX7A1, CYBRD1, CNTN3, ADRA1B, RP5-878I13.2, COL12A1, LPAR1, PGRMC1, SNED1, SYDE1, ATP8B1, ZCCHC24, RAB27B,
C1S, STEAP2, P3H3, CCN1, SLC38A4, PDE5A, CCN4, SFRP1, AJUBA, FOXC1, CEACAMP7, RASL12, GLIS2, PGF, GNG12, ARHGAP23, PXDN, TMEM98, RSPO1, PCDHGA11, MAMSTR, RRAS2, MFAP2, OR10Y1P, LRP11,
PTGIS, AC004231.7, MRGPRF, ARSJ, FOXD1, FAM180A, FOXL1, IGFBP4, SLC16A2, TGFB1I1, ADAMTS12, NPR2, SEMA5A, SHISAL1, CCBE1, COPZ2, SYNC, LTBP1, EGFR, FRMD6, LOXL4, LMO7, MAB21L1, AC009237.17, AC009238.7,
PTGER1, MFGE8, TEAD3, APCDD1, LAMC1, SYT7, PGRMC2, SLC7A14, IGF2, EHBP1, PPL, PTH1R, AC011295.1, NIPAL3, AEBP1, TNS2, SLC2A12, LTBP2, TNFRSF11B, FBLN5, LGR5, ADRA1D, OSMR, ADH1B, PCDHGB5,
SP5, RHOD, IL34, PRSS23, CNTNAP1, KCNU1, CCND1, PKD2, SDC1, CABCOCO1, CAND2, TPBG, CFL2, CDC42EP5, PDGFD, MYO1D, MTATP6P16, STXBP6, LOX, VEGFC, RDH10, FYCO1, SLC7A4, SERPINH1, LUM,
RAB11FIP5, BNC1, ALDH1L2, LRRC15, DSTN, FKBP10, B3GNT9, LTBP4, AXL, GDF5, OMG, PTPN14, EFEMP1, PTPRK, RPS26P30, NFATC4, MSRB3, FASN, MXRA7, NR2F1, SLC2A10, PLSCR4, LINC02881, PRUNE2, BMP4

Transcription factor: FOXF2 (forkhead box F2)
